Disease: Niemann-Pick disease type A
Species: Xenopus tropicalis
Database: Alliance of Genome Resources disease annotations
Description: A Niemann-Pick disease characterized by onset in infancy and involvement of neurological tissues that has material basis in an autosomal recessive mutation of the SMPD1 gene on chromosome 11p15.4.
Identifier: DOID:0070111
Synonyms: acid sphingomyelinase deficiency, neurovisceral type; classical Niemann Pick disease; neuronal cholesterol lipidoses; neuronal cholesterol lipidosis; Niemann Pick's disease type A; Niemann Pick disease, acute neuronopathic form
Parent terms: is a Niemann-Pick disease
Evidence codes: IEA electronic annotation

Associated genes (1):
- smpd1 (sphingomyelin phosphodiesterase 1): implicated via orthology, IEA based on SMPD1 (Hsa)
